endomembrane system organization
Bos taurus, Gene Ontology annotations

A process that is carried out at the cellular level which results in the assembly, arrangement of constituent parts, or disassembly of the endomembrane system.

Identifier: GO:0010256
Synonyms: endomembrane organization; endomembrane system organisation
Parent terms: is a cellular component organization
Child terms with annotated genes: nuclear envelope organization (25); plasma membrane organization (76); endoplasmic reticulum organization (56); Golgi organization (77); endosome organization (33); secretory granule organization (27); synaptic vesicle membrane organization (10)
Aspect: biological process
Evidence codes: IBA biological aspect of ancestor; IEA electronic annotation; ISS sequence or structural similarity

Genes annotated directly (5):
- VMP1 (vacuole membrane protein 1): involved in, IBA
- HOOK1 (hook microtubule tethering protein 1): involved in, IEA
- ARFGEF1 (ADP ribosylation factor guanine nucleotide exchange factor 1): involved in, IEA; ISS
- HOOK2 (hook microtubule tethering protein 2): involved in, IEA
- SEC23IP (SEC23 interacting protein): involved in, IEA

Further genes annotated to more specific terms (285):
MYH9, GET3, FA2H, SPPL2C, TRAPPC11, BAIAP2, TRAPPC8, ATP8B4, EMC10, ANO3, EMC7, AKTIP, CLN3, STAM2, HTT, EMC2, PHETA1, SERINC3, SHTN1, STX5, VAMP7, BAG5, CAMLG, CHMP4C, RAB2A,
DNAJC13, COG4, UNC13D, GET4, OSBPL2, BAIAP2L1, TMEM147, ARL1, PADI4, TMCO1, A0A3Q1LIG6, EMC3, SMPD1, PTPRN, SEC16B, ILK, DMKN, RAB6B, RFX2, MYO18A, TMED6, VPS33B, MYRF, FBXW8, TMEM63B,
BAG6, ABCA1, WHAMM, VTI1B, PACSIN1, POLR2M, WNK1, PLEKHM2, VPS37C, ATL1, MAPK15, AKAP8L, BLZF1, COL5A1, ZW10, CLPTM1L, CCDC47, ATL3, LMNB2, GCC2, PRX, SURF4, RNASEK, LNPK, GOLGA5,
PACSIN2, SNX19, RNF112, PTPRC, SPAST, OBSL1, PLN, DMPK, SYNGR3, ATG9A, EXOC8, HUWE1, EMC8, LYSMD3, PRMT5, WDR83OS, HOOK3, LMNA, RAB22A, STX17, STX1B, SNAP47, ATL2, SPTSSB, ACTL9,
STX19, SNX1, TMED5, TMED9, LOC515570, RAB8A, IZUMO3, ARV1, NHERF1, USO1, YIPF5, GORASP1, SNAP29, PDCL2, EMP2, TLCD2, REEP2, SGTA, PLSCR4, DTNBP1, LAMTOR1, MMGT1, ACTL7A, ARHGAP21, VRK1,
SNF8, SEC61A1, LOC516849, STEEP1, TMEM9, XKR8, TOR1A, TMED1, ACRBP, GAK, AP3D1, TMED10, CAV2, YIPF7, ANO4, ABCD2, ANO5, ZPBP2, COG7, SPACA1, CHMP5, TRAM1, VAMP4, TMCC1, GORASP2,
NDRG1, DEGS1, TRIP11, USP50, LAPTM4B, DES, FHIP1B, CTDNEP1, MTSS1, ARL8B, LRRK2, COG8, TOR1B, WASHC4, AGFG2, NUP93, STX2, SNX10, YWHAZ, LEMD2, CAVIN2, DYNC2H1, USP6NL, CYLC1, FNBP1L,
HACE1, CHMP1B, BLOC1S6, TMED3, GARIN1A, GOLGA2, NEMP1, LPCAT3, RAB30, LOC112447392, VPS4A, TMPRSS12, SOD1, TARDBP, COG3, PI4K2B, TOR1AIP1, AGFG1, TRAM2, PACSIN3, RAB1B, EMC6, SYT7, VPS4B, DMTN,
SLC35D3, A0A3Q1NMV1, RTN4, BAIAP2L2, OTOF, MICALL1, RETREG3, ASNA1, TMED4, REEP4, SERINC2, ZMPSTE24, GOLPH3L, EMC4, UBR4, VPS13B, COG2, PFN4, PRKD1, TRIM72, BAIAP3, COG5, RILP, BANF1, CHMP3,
TBC1D20, NCLN, JAGN1, XKR7, ATP8B1, SYNGR4, RAB1A, HDAC3, SPTBN1, G5E666, ACBD3, CHMP6, TMED2, CDK1, VPS37B, FER1L6, XKR4, TRPC5, STAM, PLSCR1, PLSCR2, PHETA2, ANKLE2, SEC16A, CAV1,
PLSCR5, EMC9, VDAC2, TANGO2, CHMP4A, IQGAP1, FHDC1, LMNB1, REEP5, XKR6, ANXA8L1, MYOF, VAPB, E1BE23, ATG9B, RNF26, VPS11, ANK3, FER1L5, EMC1, GARIN1B, FLOT1, CAV3, GET1, MTSS2,
COG6, PLSCR3, VPS51, COG1, DYSF, SNX33, ZFYVE27, FAM174B, SNAP25, SYNGR2
